Structure: R5R_hyp
Species: Caenorhabditis elegans
Database: WormBase anatomy annotations
Description: male tail seam cell, R5 right.
Identifier: WBbt:0008052
Parent terms: is a R5_hyp

Genes expressed here (1):
- lin-29 (C2H2-type domain-containing protein;Zinc finger transcription factor lin-29): WBPaper00003403
